# ZNF148 (zinc finger protein 148)

Organism: Homo sapiens
Source: ChEA3 tissue library, heart
Content: genes co-expressed with the factor in samples of this tissue

Co-expressed genes (300):
SOCS6, ZNF484, SCAI, TEX10, MYO5A, CEP57L1, SYT2, RHAG, CTSLP2, FNBP1P1, CASP6, SLC9A2, FLT3, MTND4P21, TERF1P2, VWA3B, UTP6, POFUT2, PGBD5, ITGAL, NCALD, SDCBP, PLBD1, AOC3, BNC2,
ADGRL1, PLEKHB2, ANKRD33B, MORC4, GPR161, PPM1F, CREBRF, SUCLA2, CENPA, HBD, SFXN2, ADD3, EMP2, TARDBP, FOS, HUS1, ATXN3, FTO, PCID2, DNAJC10, PTPN11, MYOM3, RBM20, NEDD4, APLP2,
RACK1, RP11-432B6.1, RP11-641C17.4, PDSS1P1, RP11-373N22.4, PIGFP2, RP11-608O8.2, ZNF680P1, RP3-428A13.1, RP11-263C24.3, RPL5P13, SAMM50P1, RP11-491H9.3, RP11-132J14.3, RP11-311B14.1, AL133244.1, ZBTB41, RP11-549L6.2, RP11-439E19.6, RP11-278C7.2, MRPS10P1, TAS2R50, AC104058.1, RP11-144O23.8, AC159540.14,
SCAND3P1, RP11-65E10.1, RP11-693N9.1, RP11-299A16.1, RBM22P4, ARHGAP5, CRYBG3, TAS2R63P, BICC1, NLGN1, AC067940.1, OR7A19P, RP11-406H23.5, SOD2P1, RP11-674I16.2, LLPHP2, RP4-714D9.4, RPL39P26, AP004290.1, THUMPD3P1, AC006461.2, RPL17P19, RP11-22B10.3, AC002542.2, KATNBL1P5,
CENPUP2, RP11-403E24.1, RP11-225N10.3, AC027612.3, RP11-712L6.8, FCF1P5, TIMM9P1, TAS2R8, RPS29P22, RP11-277I20.3, SLC9C1, CTNNA3, CTD-3018O17.6, AIMP1P1, CCDC7, RP11-851M3.1, RP11-277I20.2, MTAPP1, RP11-491H9.4, RPL17P25, RPL21P32, RP1-261D10.1, COX6CP17, IFIT1B, CTB-51E13.1,
DUTP1, RP11-744O11.2, RP11-508N12.3, POLR2CP1, AC007312.3, RP11-474L11.5, ZNF492, GNL2P1, FAM204BP, TPMTP2, RP11-673D15.7, SLCO1B7, RP11-317B17.3, RP11-272L13.2, RP11-347H15.3, AL356053.1, RP11-258C19.4, RP1-134O19.3, CSRNP3, RP4-566D2.1, IL3, RP11-210N13.1, RP5-1147A1.2, HMGB3P14, OR52H1,
EEF1A1P32, MTCO2P19, SWT1, KLF12, SYCP2, RP11-51L5.5, RP1-102G20.4, RP11-29B11.5, TAF13P2, NDUFB5P2, FAM185BP, CIAO2AP1, RP11-812D23.1, SNX13, PDC, BARD1, ALDH7A1P2, LLNLF-18A12.1, TEX55, SUMO4, STX19, NXPE1, CDK4P1, GPRIN3, CEP192,
ZNF98, SP4, AC006994.1, NUDT19P4, RP11-351O1.4, RP3-405J10.5, MTND2P2, HMGN1P13, RP11-477E3.2, LDHAL6EP, RP1-3E10.2, SLFN14, BNIP3P8, RP11-12A20.8, BNIP3P40, RP11-841C19.1, BNIP3P34, RP11-367O10.1, CYCSP38, FGF12, KLRC1, MTND1P32, MTND5P26, WI2-89927D4.1, KIAA0825,
SNRPGP18, DENND1B, GCNT1P1, POGLUT2P1, NDUFB4P2, IKZF2, DUTP7, RPS29P2, RP11-267N12.2, AC068724.1, HAUS1P3, ZNF804B, AC002429.4, TLR10, MTATP6P22, INPP4B, VN1R80P, PTP4A1P3, AC011406.2, CBX5P1, HMGN1P12, HAO1, RPS20P20, DPY19L1P1, RP3-355L5.3,
RP11-532F6.2, SUPT4H1P1, TIMM9P2, RP11-578F21.1, RP11-172C16.5, PSD3, RP3-466I7.1, LPP, MTND6P32, ZNF354B, AC104651.3, LIN7A, AC069063.2, AKR1C6P, FAM106DP, RPL32P35, TMEM106B, EDDM3CP, RP11-311D14.1, RP11-427P5.2, RP11-123C21.2, RP11-476C8.2, RP11-108A14.2, RP11-575G13.2, RP11-780M14.1,
PSAT1P3, CTA-125H2.3, TRPC6, UBR1, KATNBL1P3, RP11-443F16.1, AC064850.4, MTND4P7, LNPEP, NDUFA8P1, AC069063.1, RP11-10L12.2, RP1-95L4.2, TMPRSS11GP, AC073069.2, TBL1XR1, RP11-179D22.1, AF224669.3, RPL18AP14, AP004289.2, RP11-210K20.6, HFM1, RP11-26C10.1, BTF3P12, C4BPAP2,
RP4-809F4.1, GS1-165B14.2, NDUFB4P1, OR5AK4P, RP11-473O4.1, RP11-93H12.3, RP11-475E11.2, RPS26P4, RP11-556O9.4, PPP1R9A, IL1RAPL1, FOLH1, PNPT1P1, ZNF572, KLHL24, RP11-376N17.4, ATP6V1G1P6, OR6N1, FCF1P3, RP11-27M5.1, AC013267.1, AL137164.1, SULT1C3, RP11-525E9.1, CTD-2560C21.1
